TENT5C (Homo sapiens): relations recorded in MSigDB transcription factor motif sets

TENT5C has its expression controlled by EGR1; EGR2; EGR3; FOXA1; FOXO4; PAX2; REPIN1; TCF3.